Cell type: Fibroblasts, Lung
Species: Rattus norvegicus
Database: singleCellBase
Papers: Single-cell connectomic analysis of adult mammalian lungs
Tissue: Lung

Markers, PMID 31840053 (1):
Itga8
